immunodeficiency 30
Rattus norvegicus, Alliance of Genome Resources disease annotations

A T cell and NK cell immunodeficiency characterized by absence of responses to IL12 and IL23 in T calls and NK cells that has material basis in homozygous or compound heterozygous mutation in the IL12RB1 gene on chromosome 19p13.11.

Identifier: DOID:0111990
Synonyms: IL12RB1 Deficiency; IMD30; Mendelian susceptibility to interleukin 12 receptor beta 1 deficiency; Mendelian susceptibility to mycobacterial diseases due to complete IL12RB1 deficiency; MSMD due to complete IL12RB1 deficiency; MSMD due to complete interleukin 12 receptor beta 1 deficiency
Parent terms: is a autosomal recessive disease; is a T cell and NK cell immunodeficiency
Evidence codes: IEA electronic annotation

Associated genes (1):
- Il12rb1 (interleukin 12 receptor subunit beta 1): implicated via orthology, IEA based on IL12RB1 (Hsa)
